TRAPPC13 (Homo sapiens): relations recorded in curated interaction databases

TRAPPC13 interacts with ARL3 (BioGRID) [PMID 35271311]; ATG9A (BioGRID) [PMID 34369648]; CAD (DIP) [PMID 11805826]; CDT1 (IntAct/BioGRID) [PMID 26496610]; CMBL (BioGRID) [PMID 33961781]; COG6 (IntAct/BioGRID) [PMID 26186194, 28514442, 33961781]; DNAJC10 (IntAct/BioGRID) [PMID 28514442, 33961781]; FASN (DIP) [PMID 11805826]; FOS (IntAct/BioGRID) [PMID 25609649]; GAB2 (BioGRID) [PMID 33961781]; HNF1A (BIND) [PMID 14988562]; HNF4A (BIND) [PMID 14988562]; IFITM3 (BioGRID) [PMID 34709727]; LAMP1 (IntAct/BioGRID) [PMID 29568061]; MAGOH (IntAct/BioGRID) [PMID 26496610]; OTUB2 (BioGRID) [PMID 33961781]; PEA15 (BioGRID) [PMID 24710276]; PPP4R2 (IntAct/BioGRID) [PMID 26496610]; PRKCD (IntAct/BioGRID) [PMID 26496610]; PRKCI (IntAct/BioGRID) [PMID 26496610]; RAB43 (BioGRID) [PMID 33961781]; RPSA2 (BioGRID) [PMID 33961781]; SAMD9 (IntAct/BioGRID) [PMID 26496610]; SYCE1L (BioGRID) [PMID 32296183]; TBC1D14 (IntAct/BioGRID) [PMID 28514442, 33961781].
TRAPPC13 interacts with TGOLN2 (IntAct/BioGRID) [PMID 29568061]; TRAPPC1 (IntAct/DIP/BioGRID) [PMID 11805826, 28514442, 33961781, 35271311]; TRAPPC10 (DIP) [PMID 11805826]; TRAPPC11 (DIP/BioGRID) [PMID 11805826, 35271311]; TRAPPC12 (IntAct/DIP/BioGRID) [PMID 11805826, 26186194, 28514442, 33961781]; TRAPPC2 (IntAct/DIP/BioGRID) [PMID 11805826, 28514442, 33961781, 35271311]; TRAPPC2B (IntAct/DIP/BioGRID) [PMID 11805826, 28514442, 33961781, 35271311]; TRAPPC2L (IntAct/BioGRID) [PMID 21453443, 33961781]; TRAPPC3 (IntAct/DIP/BioGRID) [PMID 11805826, 21453443]; TRAPPC4 (DIP) [PMID 11805826]; TRAPPC5 (IntAct/BioGRID) [PMID 28514442, 33961781]; TRAPPC6A (DIP) [PMID 11805826]; TRAPPC6B (BioGRID) [PMID 33961781]; TRAPPC8 (IntAct/DIP/BioGRID) [PMID 11805826, 21453443]; UBB (IntAct/BioGRID) [PMID 26186194, 28514442, 33961781]; ZBTB3 (BioGRID) [PMID 33961781]; ZRANB1 (BioGRID) [PMID 35944360].
TRAPPC13 is in a complex with TRAPPC1 (IntAct) [PMID 14681455, 24917561, 27066478]; TRAPPC10 (IntAct) [PMID 14681455, 24917561, 27066478]; TRAPPC2 (IntAct) [PMID 14681455, 24917561, 27066478]; TRAPPC2B (IntAct) [PMID 14681455, 24917561, 27066478]; TRAPPC2L (IntAct) [PMID 14681455, 24917561, 27066478]; TRAPPC3 (IntAct) [PMID 14681455, 24917561, 27066478]; TRAPPC4 (IntAct) [PMID 14681455, 24917561, 27066478]; TRAPPC5 (IntAct) [PMID 14681455, 24917561, 27066478]; TRAPPC6B (IntAct) [PMID 14681455, 24917561, 27066478]; TRAPPC9 (IntAct) [PMID 14681455, 24917561, 27066478].